Pathway: BIOCARTA_SRCRPTP_PATHWAY
Species: Homo sapiens
Database: MSigDB C2, Enrichment Map gene sets

Genes (8):
CCNB1, CDC25B, CDK1, CSK, GRB2, PRKCA, PRKCB, VPS16
